Organism: Caenorhabditis elegans
Source: WormEnrichr library Anatomic Associations WormBase 2018
Set type: genes associated with an anatomical structure

Genes (78):
- add-1 (Adducin-related protein 1;Class II aldolase/adducin N-terminal domain-containing protein)
- age-1 (Phosphatidylinositol 3-kinase age-1)
- amx-1 (Lysine-specific histone demethylase 1B homolog)
- arrd-17 (Arrestin domain-containing protein 17)
- arrd-4 (Arrestin C-terminal-like domain-containing protein)
- C33A12.4 (TFIP11)
- C39D10.5 ('chromo' domain containing protein)
- cank-26 (Cilia- and flagella-associated protein 157)
- ceh-13 (Homeobox protein ceh-13)
- cho-1 (High-affinity choline transporter 1)
- clc-6 (Clc-like protein)
- clhm-1 (Calcium homeostasis modulator protein)
- cng-2 (Cyclic nucleotide-binding domain-containing protein)
- cog-1 (Homeobox domain-containing protein)
- daf-25 (Dauer abnormal formation protein 25)
- daf-28 (uncharacterized protein)
- daf-7 (Dauer larva development regulatory growth factor daf-7)
- dpy-14 (Nematode cuticle collagen N-terminal domain-containing protein)
- dyf-11 (TRAF3-interacting protein 1)
- dyf-2 (WD repeat-containing protein dyf-2)
- dyf-3 (Clusterin-associated protein 1 homolog)
- efn-2 (Ephrin RBD domain-containing protein)
- EGAP5.1 (Neuropeptide-Like Protein)
- egl-43 (Zinc finger protein egl-43)
- flp-21 (GLGPRPLRF-amide)
- gcy-12 (Receptor-type guanylate cyclase gcy-12)
- gcy-27 (Receptor-type guanylate cyclase gcy-27)
- gon-1 (A disintegrin and metalloproteinase with thrombospondin motifs gon-1;Peptidase M12B domain-containing protein)
- gpa-1 (Guanine nucleotide-binding protein alpha-1 subunit)
- gpa-10 (Guanine nucleotide-binding protein alpha-10 subunit)
- gpa-14 (Guanine nucleotide-binding protein alpha-14 subunit)
- gpa-9 (Guanine nucleotide-binding protein alpha-9 subunit)
- gpc-1 (Guanine nucleotide-binding protein subunit gamma)
- ift-81 (Intraflagellar transport protein 81 homolog)
- ins-1 (Insulin-like peptide INSL5)
- ins-3 (putative insulin-like peptide beta-type 3)
- ins-32 (INSulin related)
- ins-4 (putative insulin-like peptide beta-type 1)
- ins-6 (putative insulin-like peptide beta-type 5)
- ins-9 (INSulin related)
- jbts-14 (Transmembrane protein 237 homolog)
- K07C11.10 (BBSome-interacting protein 1)
- kin-29 (Serine/threonine-protein kinase kin-29)
- maph-9 (Protein maph-9)
- mapk-15 (Mitogen-activated protein kinase 15)
- memo-1 (Protein MEMO1;Protein memo-1 homolog)
- mks-5 (Protein fantom)
- ncam-1 (NCAM (neural cell adhesion molecule) homolog)
- nhr-67 (Nuclear hormone receptor family member nhr-67)
- nlp-3 (Neuropeptide-Like Protein)
- nphp-1 (Nephrocystin-1-like protein)
- nphp-4 (uncharacterized protein)
- npr-15 (Neuropeptide receptor 15)
- npr-5 (G-protein coupled receptors family 1 profile domain-containing protein)
- nssp-62 (Neuropeptide-Like Protein)
- odr-4 (Odorant response abnormal protein 4)
- odr-8 (Ufm1-specific protease)
- osm-3 (Osmotic avoidance abnormal protein 3)
- osm-9 (Ion transport domain-containing protein)
- peli-1 (Protein pellino)
- pnc-1 (nicotinamidase)
- R102.2 (DUF4440 domain-containing protein)
- rgs-3 (RGS domain-containing protein;Regulator of G-protein signaling rgs-3)
- selt-1.1 (Thioredoxin reductase-like selenoprotein T homolog selt-1.1)
- sptf-1 (Specificity protein transcription factor 1)
- sra-39 (Serpentine receptor class alpha-39)
- srh-10 (Serpentine Receptor, class H)
- ssu-1 (Sulfotransferase ssu-1)
- tax-2 (Cyclic nucleotide-binding domain-containing protein)
- tbb-4 (Tubulin beta-4 chain)
- tbx-2 (T-box protein 2)
- trx-1 (Thioredoxin-1)
- ttx-7 (Inositol monophosphatase ttx-7)
- tub-1 (Tubby protein homolog 1)
- unc-103 (Cyclic nucleotide-binding domain-containing protein;Potassium voltage-gated channel unc-103)
- unc-17 (Vesicular acetylcholine transporter unc-17)
- wrk-1 (Ig-like domain-containing protein)
- Y55D5A.1 (Mediator complex subunit 8)

Gene list: ASJL(WBbt:0003886)
